# HSC-2

Organism: Homo sapiens
Source: Harmonizome dataset COSMIC Cell Line Gene Mutation Profiles
Set type: cell line
Association: gene-cell line associations by mutation of gene in cell line
Measurement: gene mutation by data aggregation

A immortal human mouth-derived cell line cell that has the characteristics: Human cell line derived from oral squamous cell carcinoma occurred in 69-yo, male patient. HLA-A 24/. TKG0487 (Deposited from Tohoku Univ.). (Cell Line Ontology, CLO_0051383)

Genes (659):
AACS, ABCA13, ABCA5, ABCC4, ABCD2, ABCF2, ABRAXAS1, ACBD4, ACO1, ACRBP, ACTB, ACTR3B, ACY1, ADAM18, ADAM19, ADAM29, ADAM33, ADAMTS17, ADAMTS9, ADAMTSL3, ADAT1, ADGRD1, ADGRV1, ADRB1, AGBL2,
AHDC1, AHNAK, AHNAK2, AK9, AKR7A3, ALDH5A1, ALG13, ALMS1, ALS2, AMER2, AMOT, ANAPC4, ANK2, ANKFY1, ANKRD13A, ANKRD17, ANKRD36, ANKRD36C, ANKRD60, ANLN, AP1M1, APBA3, APOBEC3H, APP, APPL1,
ARHGAP18, ARHGDIB, ARHGEF17, ARHGEF19, ARHGEF3, ASXL2, ATM, ATP6V1B1, B3GALT2, BCAN, BCAS1, BCHE, BCLAF1, BCOR, BDH2, BLVRA, BMP7, BRD1, BRIP1, BTAF1, BTN3A1, C3AR1, C8B, CABP2, CABS1,
CALB2, CAPN8, CARMIL3, CARS2, CASP8, CBX2, CCAR1, CCDC17, CCDC8, CCNQ, CCT6B, CD109, CD200, CD44, CD70, CDH12, CDH18, CDK5RAP2, CDKL2, CDKN2A, CDO1, CELA2A, CELSR3, CEMIP2, CENPE,
CEP19, CEP192, CFAP251, CHN2, CHORDC1, CILK1, CLCC1, CLCN2, CLCN7, CLEC16A, CLEC1B, CLMP, CMTM2, CNGA1, CNOT12, CNTLN, CNTRL, CNTROB, COL18A1, COL22A1, COL4A3, COL5A1, COL6A2, COL9A1, COL9A2,
COLEC11, CPAP, CPNE5, CRAT, CREBBP, CRISPLD2, CROT, CRYGN, CTNNB1, CTNND2, CYP1A2, CYP2C18, CYP2J2, CYP4A22, DAGLA, DCAF12L2, DCAF16, DCDC1, DCHS1, DDR1, DDX27, DEFB110, DENND2A, DES, DGCR8,
DLGAP3, DLL4, DMGDH, DNAH17, DNAH2, DNAH5, DNAH6, DNAH8, DNAH9, DNAI3, DNM2, DOCK2, DPYS, DRD2, DSG3, DST, DUOXA1, DYNC2H1, E2F7, EEA1, EFNB3, EIF2S1, EIF4G1, ELFN1, EMC8,
EMILIN2, ENTR1, EPHA3, EPHA8, EPHX3, ESCO2, ESYT2, F10, F8, FAM111B, FAM171B, FAM90A1, FAM9C, FAT1, FAT3, FBLN1, FBN2, FCGR2B, FCHO2, FCRL2, FCRL4, FGD6, FHDC1, FIGN, FILIP1,
FILIP1L, FLG, FLII, FLJ22184, FMN2, FMO3, FNDC1, FNDC3A, FNIP1, FOXC1, FOXK2, FOXP1, FRG1, FRMD4A, FURIN, FZD9, G3BP2, GABRA6, GAK, GALNT12, GALNT6, GIGYF2, GKN1, GNAT2, GNB1,
GNPTAB, GP6, GPC5, GPR107, GPR135, GPR179, GPR50, GRIA4, GRK3, GRM1, GRSF1, GTF2A2, H2AC11, H3-4, H4C12, HABP2, HAUS8, HDAC4, HEMGN, HERC1, HERC2, HIVEP1, HLA-A, HLA-C, HLX,
HMCN1, HMGB3, HMGXB4, HNRNPA1L2, HOOK3, HPR, HPS3, HPS6, HRNR, HSPBAP1, HTR7, HTRA3, HYDIN, IFI27L1, IFNA13, IGFL4, IL33, IMMT, IQGAP2, IQSEC3, ITGB1, ITGB5, ITPR1, ITPR2, ITPRID2,
ITPRIP, IZUMO4, JMY, KAAG1, KANK1, KAZN, KCNA6, KCND2, KCNH5, KCNJ11, KDM5A, KDM5D, KEAP1, KIAA1549, KIF18B, KIR2DS4, KLHL38, KMT2A, KMT2C, KPNA4, KRT3, KRTAP10-11, KRTAP10-2, KRTAP10-7, KRTAP26-1,
KRTAP5-3, KY, LAG3, LAMA5, LAMTOR1, LARP6, LENG8, LHFPL4, LHX8, LILRA6, LILRB3, LIMK2, LMF1, LOXL1, LRFN5, LRIT3, LRP1B, LRP5, LRRC15, LRRC8E, MAN1A1, MAN2A2, MAP2K2, MAP2K7, MAP4,
MAPKBP1, MARCHF10, MARCKSL1, MASP1, MAST2, MAST4, MAT2B, MB21D2, MCF2L, MDFI, MDN1, MED12, MED13, MEIS2, MEP1A, METAP1D, MFN1, MGAM, MGAT4B, MGST1, MICALL2, MIOX, MLH3, MLIP, MMP16,
MMP17, MPV17, MRPL15, MRPL3, MSH3, MTDH, MTMR3, MUC12, MUC16, MUC19, MUC4, MUC5AC, MUC5B, MUC6, MX1, MXI1, MYB, MYCBP2, MYCBPAP, MYH13, MYH4, MYH7B, MYLIP, MYO1C, MZF1,
NBAS, NBEA, NBEAL1, NBEAL2, NBPF3, NCAPD2, NECTIN3, NELL2, NF1, NICN1, NIPAL1, NLGN1, NME4, NOMO1, NOTCH2, NPC1L1, NRSN1, NSD1, NSL1, NUDT22, OBSCN, OGFR, OR1D2, OR1I1, OR1L6,
OR2G6, OR2H2, OR2T33, OR2V2, OR4C12, OR4D5, OR4K13, OR51F1, OR5A2, OR5P3, OSTC, PACS1, PAG1, PCDH15, PCDH7, PCNT, PDE4B, PDGFC, PDLIM5, PDXDC2P-NPIPB14P, PER3, PEX6, PHACTR1, PHF20L1, PHOX2B,
PI15, PIEZO2, PIGS, PIK3CA, PIK3R5, PITPNA, PKD1L2, PLA2G4F, PLCB3, PLCH1, PLEC, PLIN4, PLXNA3, PLXNA4, PML, PNMA2, POLQ, POLR1B, POLRMT, POTEH, POU5F2, PPARGC1B, PPM1A, PPM1D, PPM1N,
PPT2, PRAM1, PRAMEF12, PRC1, PRDM13, PRKCG, PRKDC, PRKRA, PROCA1, PRPF8, PRR14, PRR14L, PSAPL1, PSG6, PSMB8, PTH2R, PTHLH, PTPRH, PTPRJ, PTPRT, PTPRZ1, PUM2, PWWP2A, RAB37, RAC1,
RAPH1, RASEF, RB1, RBM19, RBM26, REEP6, REV1, RFLNB, RFTN2, RGS19, RGS6, RIC1, RIMS1, RNF43, ROBO3, ROCK2, ROGDI, RPAIN, RPP40, RPS6KA5, RSAD1, RSPH14, RTEL1, RUFY1, RYR3,
SAT2, SC5D, SCN1A, SEC13, SEC31B, SEL1L2, SEMA4A, SEMA6C, SENP3, SERINC4, SERPIND1, SET, SH3PXD2A, SHANK1, SHANK2, SIAE, SIK1, SIX5, SIX6, SLC12A3, SLC14A2, SLC16A10, SLC16A3, SLC1A7, SLC2A11,
SLC38A12, SLC39A12, SLC49A4, SLF1, SMCR8, SMG1, SNED1, SNTB1, SNX1, SNX27, SON, SORCS1, SOX5, SPAG1, SPAG17, SPANXN4, SPATA2, SPATA31F1, SPATA4, SPATS2, SPICE1, SPINK5, SPNS3, SPPL2A, SPRTN,
SPTAN1, SPTBN4, SRP19, SRRM2, STARD4, STH, STK36, SULF2, SVEP1, SYNGAP1, SYNM, SYTL3, TAF2, TBL2, TCEAL6, TCHH, TCN2, TET2, TEX101, TGIF2, THADA, TK1, TLN2, TLR3, TMEM108,
TMEM168, TMEM222, TMEM41A, TMF1, TMPRSS3, TMPRSS5, TMPRSS9, TNFRSF6B, TNFRSF8, TNK2, TNPO2, TNRC6C, TNS3, TNXB, TOM1L1, TOP1, TP53, TP63, TPTE, TPX2, TRERF1, TRIM66, TRPC6, TTC14, TTC16,
TTN, TUBB8, TYRO3, UBE2O, UGGT2, UGT8, UNC13C, UNK, USH2A, USP10, USP31, USP53, USP9X, USPL1, UTP14A, UTP20, UTRN, UVRAG, VAV1, VCL, VIPR2, VKORC1L1, VN1R2, VPS13A, VPS13B,
VPS13C, VWA2, VWA3B, VWF, WBP4, WDR64, WHAMM, WNT2, XBP1, XIRP1, XKR9, YLPM1, YME1L1, ZAR1L, ZBTB38, ZIC3, ZMYM6, ZNF101, ZNF138, ZNF19, ZNF252P, ZNF282, ZNF343, ZNF385D, ZNF419,
ZNF432, ZNF530, ZNF536, ZNF664, ZNF677, ZNF766, ZNF77, ZNF836, ZSCAN10
